behavioural
Homo sapiens, Harmonizome dataset GeneRIF Biological Term Annotations

Set type: biological term
Association: gene-biological term associations from literature-supported statements describing functions of genes
Measurement: association by literature curation

Genes (28):
- HCRTR2 (hypocretin receptor 2)
- FKBP5 (FKBP prolyl isomerase 5)
- RAB7A (RAB7A, member RAS oncogene family)
- GSK3B (glycogen synthase kinase 3 beta)
- VSX1 (visual system homeobox 1)
- CNTNAP2 (contactin associated protein 2)
- BDNF (brain derived neurotrophic factor)
- C9orf72 (C9orf72-SMCR8 complex subunit)
- GHRL (ghrelin and obestatin prepropeptide)
- AVP (arginine vasopressin)
- APTX (aprataxin)
- ATXN1 (ataxin 1)
- LRRK2 (leucine rich repeat kinase 2)
- MECP2 (methyl-CpG binding protein 2)
- COPA (coat protein complex I subunit alpha)
- CARTPT (CART prepropeptide)
- PSEN1 (presenilin 1)
- JARID2 (jumonji and AT-rich interaction domain containing 2)
- NR3C1 (nuclear receptor subfamily 3 group C member 1)
- GTF2IRD1 (GTF2I repeat domain containing 1)
- HDAC4 (histone deacetylase 4)
- PROK2 (prokineticin 2)
- GRN (granulin precursor)
- ZDHHC17 (zDHHC palmitoyltransferase 17)
- COMT (catechol-O-methyltransferase)
- MAPT (microtubule associated protein tau)
- MAOA (monoamine oxidase A)
- OXTR (oxytocin receptor)
